Gene list: TG(20:0/18:4(6Z,9Z,12Z,15Z)/20:4(5Z,8Z,11Z,14Z))
Species: Homo sapiens
Database: Harmonizome dataset HMDB Metabolites of Enzymes
Link: http://www.hmdb.ca/metabolites/HMDB46116
Set type: metabolite
Association: protein-metabolite associations by manual literature curation
Measurement: association by literature curation

Genes (34):
APOA1 APOA4 APOA5 APOB APOC3 APOE CD36 CEL CES1 CETP CPT1A CPT1B CPT2 DGAT1 DGAT2 LIPA LIPC LIPE LIPF LIPG LPL MGLL MOGAT1 MOGAT2 MOGAT3
MTTP P4HB PLB1 PNLIP PNLIPRP1 PNLIPRP2 PNPLA3 PNPLA4 SLC27A1
